Organism: Homo sapiens
Source: Orphanet rare diseases and associated genes

Associated genes (5):
- KLHL40 (kelch like family member 40): disease-causing germline mutation(s) (loss of function), PMID:23746549
- NEB (nebulin): disease-causing germline mutation(s)
- LMOD3 (leiomodin 3): disease-causing germline mutation(s) (loss of function), PMID:25250574
- ACTA1 (actin alpha 1, skeletal muscle): disease-causing germline mutation(s)
- KLHL41 (kelch like family member 41): disease-causing germline mutation(s) (loss of function), PMID:24268659

Disease: Severe congenital nemaline myopathy
Severe congenital nemaline myopathy is a severe form of nemaline myopathy (NM) characterized by severe hypotonia with little spontaneous movement in neonates.
Identifier: ORPHA:171430
Parent terms: is a Nemaline myopathy; is a Congenital nemaline myopathy; is a Qualitative or quantitative defects of alpha-actin; is a Qualitative or quantitative defects of nebulin
